Organism: Gallus gallus
Source: miRDB v6.0
Method: targets predicted by MirTarget, scored from 50 to 100; a score above 80 is most likely real

Predicted targets, score 80 to 90 (5):
- ASAP2 (ArfGAP with SH3 domain, ankyrin repeat and PH domain 2)
- TXN (thioredoxin)
- BCCIP (BRCA2 and CDKN1A interacting protein)
- GCG (glucagon)
- ZEB1 (zinc finger E-box binding homeobox 1)

Predicted targets, score 90 to 100 (1):
- ASMTL (acetylserotonin O-methyltransferase like)

Transcript models since retired from RefSeq, score 80 or more (1):
XM_015289639

microRNA: gga-miR-10585-3p
